Organism: Mus musculus
Source: miEAA, GO Annotations indirect mature

microRNAs (6):
- mmu-miR-1b-3p
- mmu-miR-129-5p
- mmu-miR-17-5p
- mmu-let-7b-5p
- mmu-miR-1892
- mmu-miR-741-3p

microRNA set: substrate-dependent cell migration, cell attachment to substrate (GO:0006931)
